Organism: Rattus norvegicus
Source: Alliance of Genome Resources disease annotations
Evidence codes: IEA electronic annotation

Associated genes (1):
- Naga (alpha-N-acetylgalactosaminidase): implicated via orthology, IEA based on NAGA (Hsa)

Disease: Kanzaki disease
A Schindler disease characterized by adult-onset of angiokeratoma corporis diffusum and mild intellectual impairment that has material basis in homozygous mutation in the gene encoding alpha-N-galactosaminidase (NAGA) on chromosome 22q13.
Identifier: DOID:0112319
Synonyms: alpha-N-acetylgalactosaminidase deficiency adult onset; Alpha-N-acetylgalactosaminidase deficiency type 2; alpha-N-Acetylgalactosaminidase Deficiency, Type II; NAGA deficiency type 2; NAGA Deficiency, Type II; Schindler disease, type 2
Parent terms: is a Schindler disease
